# organelle fusion

Organism: Sus scrofa
Source: Gene Ontology annotations
Aspect: biological process
Evidence codes: IBA biological aspect of ancestor; IEA electronic annotation

The creation of a single organelle from two or more organelles.

Genes annotated directly (3):
- STX4 (syntaxin 4): involved in, IEA
- VPS11 (VPS11 core subunit of CORVET and HOPS complexes): involved in, IBA
- VPS18 (VPS18 core subunit of CORVET and HOPS complexes): involved in, IBA

Further genes annotated to more specific terms (85):
A0A8W4FLU3 ANKFY1 ATL1 ATL2 ATP13A2 BAX BET1 BNIP1 CAV2 CIDEA CIDEB CIDEC CLN3 CLTRN EEA1 EPG5 GDAP1 GOSR1 GOSR2 LDAH LOC100519098 MFN1 MFN2 MIGA1 MIGA2
MIMS1 MYH9 NKD2 NME3 PARL PIKFYVE PIP4K2A PIP4K2B PLD6 PLEKHM1 PRRT2 RAB14 RAB20 RAB32 RAB34 RAB39A RAB7B RAB8A RCC1L RUBCNL RUFY4 SIRT3 SNAP23 SNAP25 SNAP29
SNCA SOX30 STOML2 STX11 STX12 STX16 STX17 STX1A STX2 STX5 STX6 STX7 STXBP1 STXBP2 SYT4 TGFBRAP1 THG1L TLK1 TMEM175 USO1 USP30 VAMP2 VAMP3 VAMP4 VAMP7
VAMP8 VCPIP1 VPS16 VPS41 VPS4A VPS8 VTI1A VTI1B YIPF7 YKT6

Identifier: GO:0048284
Parent terms: is a organelle organization
Child terms with annotated genes: mitochondrial fusion (15); organelle membrane fusion (68); vacuole fusion (2); lipid droplet fusion (4)
